GO term: long-chain fatty acid import into peroxisome
Species: Rattus norvegicus
Database: Gene Ontology annotations
Description: The directed movement of a long-chain fatty acid into a peroxisome. A long-chain fatty acid has an aliphatic tail containing 13 to 22 carbons.
Identifier: GO:0015910
Synonyms: peroxisomal long-chain fatty acid import; peroxisomal long-chain fatty acid uptake
Parent terms: is a long-chain fatty acid transport; is a peroxisomal membrane transport; is a intracellular lipid transport; is a fatty acid transmembrane transport
Aspect: biological process
Evidence codes: IBA biological aspect of ancestor; IEA electronic annotation; ISO sequence orthology; ISS sequence or structural similarity; TAS traceable author statement

Genes annotated directly (3):
- Abcd1 (ATP binding cassette subfamily D member 1): involved in, IEA; ISS; IBA; ISO
- Abcd2 (ATP binding cassette subfamily D member 2): involved in, IBA
- Abcd3 (ATP binding cassette subfamily D member 3): involved in, TAS PMID:11883951; IEA; ISS; IBA; 1 more
